# Myeloid cells, Lacrimal gland

Organism: Mus musculus
Source: singleCellBase
Tissue: Lacrimal gland

Markers, PMID 28576768 (4):
Lsp1, Cd68, Coro1a, Cd14

Subtypes: Macrophage/monocytes
Papers: Defining epithelial cell dynamics and lineage relationships in the developing lacrimal gland
